cysteine desulfurase activity
Rattus norvegicus, Gene Ontology annotations

Catalysis of the reaction: L-cysteine + [enzyme]-cysteine = L-alanine + [enzyme]-S-sulfanylcysteine.

Identifier: GO:0031071
Parent terms: is a sulfurtransferase activity
Aspect: molecular function
Evidence codes: IBA biological aspect of ancestor; IEA electronic annotation; ISO sequence orthology; ISS sequence or structural similarity

Genes annotated directly (1):
- Nfs1 (NFS1 cysteine desulfurase): enables, IEA; ISS; IBA; ISO
